Neuroectodermal melanolysosomal disease
Homo sapiens, Orphanet rare diseases and associated genes

A rare genetic neurological disease characterized by silvery hair, profound dysfunction of central nervous system, abnormal melanocytes and melanosomes and abnormal inclusion bodies in fibroblast and other cells.

Identifier: ORPHA:33445
Parent terms: is a Overgrowth syndrome; is a Rare developmental defect with skin/mucosae involvement; is a Genetic hyperpigmentation of the skin; is a Neurocutaneous syndrome with epilepsy; is a Syndromic genetic disorder with strabismus; is a Hyperpigmentation of the skin; is a Syndromic disorder with strabismus

Associated genes (1):
- MYO5A (myosin VA): disease-causing germline mutation(s)
